Organism: Homo sapiens
Source: Gene Ontology annotations
Aspect: molecular function
Evidence codes: IBA biological aspect of ancestor; IDA direct assay; IEA electronic annotation; IGI genetic interaction; IMP mutant phenotype

Genes annotated directly (9):
- SFXN1 (sideroflexin 1): enables, IDA PMID:30442778
- SLC1A4 (solute carrier family 1 member 4): enables, IMP (occurs in plasma membrane) PMID:26041762; IDA PMID:8101838; IDA PMID:8340364; IDA PMID:8910405; 1 more
- SLC36A1 (solute carrier family 36 member 1): enables, IBA; IEA
- SLC36A2 (solute carrier family 36 member 2): enables, IBA; IEA
- SLC36A3 (solute carrier family 36 member 3): enables, IBA
- SLC36A4 (solute carrier family 36 member 4): enables, IDA PMID:21097500; IBA
- SLC38A3 (solute carrier family 38 member 3): enables, IDA PMID:10823827
- SLC3A2 (solute carrier family 3 member 2): enables, IGI with SLC7A8 (part of L-alanine import across plasma membrane) PMID:10391915
- SLC7A8 (solute carrier family 7 member 8): enables, IGI with SLC3A2 (part of L-alanine import across plasma membrane) PMID:10391915

GO term: L-alanine transmembrane transporter activity
Enables the transfer of L-alanine from one side of a membrane to the other. L-alanine is the L-enantiomer of 2-aminopropanoic acid.
Identifier: GO:0015180
Parent terms: is a L-amino acid transmembrane transporter activity; is a alanine transmembrane transporter activity
